Organism: Homo sapiens
Source: Enrichr library DepMap WG CRISPR Screens Broad CellLines 2019
Set type: genes whose CRISPR knockout reduces the fitness of a cancer cell line
Resource: https://depmap.org/

Genes (469):
ASNS, PABIR1, ATP13A1, LIN52, TEPSIN, PAK2, ALG5, EXT2, WWTR1, DCAF15, BCCIP, PCM1, MSL1, LINC02875, MRPL46, CEP55, KRTAP10-1, NIPBL, SPINT2, LUC7L2, PSME3, ABCG1, TRMT61A, FBXW11, EPC1,
SREK1, SGPP1, LIG3, CDC42EP2, RHOA, ZNRD2, ACOT12, DDI2, RAB10, PIGV, ZNHIT1, KRTAP10-8, ITGA6, MTMR3, COG7, HSPA13, SAP130, RBM27, TRNAU1AP, DYNLT1, TIMM17A, GAB1, RBM4, TMEM165, DPF2,
SRD5A3, WDR59, NFE2L1, HS6ST1, RRAGC, CDK5RAP2, COPS9, MED31, SMARCC1, ZNF622, WDR48, CASC3, ATP5F1A, RMND1, NGRN, KIF2C, MRPL51, TRMT6, DPPA5, CCDC137, SLC39A10, BLM, HES1, STX4, MRPS30,
MAP2K7, PDS5B, LIN54, COMMD8, ZZZ3, SMG9, IWS1, MAEA, DUSP5, TBC1D10A, SPNS1, EXOC2, DNAJA1, PF4, MARK2, TP63, TUBB4A, ADNP, DAXX, OSBP, MRM3, ATP5PF, NSRP1, WASHC4, MED15,
KCNA10, DYNC1LI2, HNRNPCL1, UGP2, HNRNPH3, CENPF, TLCD1, CWC25, TBC1D20, ARPC2, ARMC6, STT3A, MPDU1, BRD8, MRPS28, MTERF4, NARS2, LSM10, POLG, LENG1, PDZK1IP1, MED24, ZNF133, CDC50A, LIMS1,
PTAR1, VAC14, C16orf86, DPH1, DDX39B, DNAJB11, UAP1, RBM15, CYB5B, H2BC15, CTDSPL2, SCRT1, BIRC2, USE1, PI4KB, SMG8, PMM2, WRAP53, TYMS, PIK3CA, ITGB1, CTU1, RPUSD4, FBXW7, KRTAP21-1,
SP1, DPM1, BOLA2, SACK1H, USP15, FSAF1, NKX2-5, VPS72, TM2D3, GABPB1, CIMIP2A, MRPL37, DERL2, TOX4, TRIT1, PIGH, HMCES, VPS54, BRAT1, OPA1, DPH5, DPM3, CLK2, SUDS3, UFSP2,
CAND1, OVCA2, RMI2, KRTAP15-1, TM2D2, PARN, SDHAF1, NRDC, STT3B, ATMIN, MYT1L, LARP1, BIRC6, PEX1, TRAF2, PRP4K, SOX15, ALG6, ZNF593, RNASEH2A, KLF5, KEAP1, MED27, VPS52, FERMT1,
NEMF, WDR54, CEP135, ALG12, MGAT1, BRD2, ASH2L, PIGW, TNFSF10, ARHGEF7, HCRTR1, MAD2L1BP, ICMT, FLII, MCRS1, TEFM, RIF1, DUSP10, ANKS6, FANCF, ZFP36L2, PTMA, ALG8, SYNCRIP, GPAT2,
KLF7, KMT2D, GOLGA6L10, NOA1, UBE2S, TXN2, RHPN1, MRPS18C, ITGA3, OST4, PPP1CC, RBIS, ATG9A, HES7, TRIM49C, CTNNA1, PSMD9, LCE1E, RANBP3, ACTG1, EIF2AK4, SEPTIN2, EDF1, H2AC18, UBE2C,
THUMPD1, CUL7, ZC3HC1, CENPO, CDK4, MRPL30, RBFA, H2BC3, SLC4A1AP, ASCL5, SPAG5, PDK2, RBM33, UBE4B, TBL1XR1, PIGS, CCDC12, CEPT1, ARMC5, SPTSSA, C3orf38, KMT2B, DNAJB6, ARF1, EGFR,
JUNB, ADAT3, ESCO2, MEMO1, ELOF1, SMARCC2, TADA2B, MIDN, SLC25A28, API5, MRPL44, RAD50, SLC33A1, GOLGA6D, ILK, SMARCA4, PUM1, ATP6V0D1, H2BC18, ERBB2, OR1E2, E2F3, PNISR, RBM5, CCDC51,
TMEM41A, FANCM, CKAP2L, ARID1A, TAF6L, ARF3, STN1, TAMALIN, SETD5, HSBP1, SREBF1, KMT5A, TRIM28, WDR83, DPY30, KPNA6, GLRX3, YAP1, CCNC, ACTR3, TUBB4B, CEP152, DHRS7B, DROSHA, MRPS2,
GTF2H2, C1orf74, FOSL1, ZC3H13, CRIPT, SHC1, TAF4, SLC35B2, AAAS, TMED10, RXRA, ELOVL1, NSMCE4A, MT2A, CAMLG, UPF3A, TEAD3, PSAT1, UBE2G1, POLE4, SAMD4B, TFAP4, EMC6, LTBP3, LEO1,
RAPGEFL1, EMC2, PXN, PFDN4, TDP2, KRTAP19-3, ACD, TMEM208, PTTG1, TRNP1, RARG, EPC2, KIF22, RAD1, NSUN4, VPS26A, RBM34, USP38, SNAI2, PIAS1, SLC3A2, VPS45, SYVN1, FAM120A2P, IBA57,
PDCL, FBXO42, KNTC1, SSR2, WHAMM, EFR3A, RRAGA, GATB, RBSN, HASPIN, RAB18, SGO2, PTCD1, SCNM1, COMMD3, DDX28, PPP1R14B, KDSR, CIRSR, XPA, ATF7IP, SMAGP, FOXK1, NAGLU, RNF123,
DARS2, NFYA, SMARCD2, ANKRD17, MTRNR2L1, ELP4, SLC25A34, MIMS1, E2F1, KCTD5, SEPTIN11, ANKRD11, DLG5, CD2BP2, DOLPP1, ARID4B, TRIP12, SNRPA, SSB, GOLGA6L6, KLHDC8A, EIF4E2, PIGP, RMND5A, CD151,
TIPARP, KRTAP10-9, EIPR1, CCDC6, INTS12, CDC42SE1, ZFP36L1, ASS1, SPDYE1, KIF20A, KRT17, SNRPB2, PLEC, PCIF1, USP19, OLFM4, PRPF39, HEXIM1, GTF2I, FOXM1, MARCHF5, NCOA4, POLE3, AFDN, HSPA1A,
MRPL23, STXBP3, PIAS4, ZFR, CDCA3, ODR4, GATC, DCPS, CENPP, PKN2, KDM1A, PCNX3, RAB35, NGLY1, TADA1, GRHL2, CAPRIN1, BET1, POLR1G

Gene set: BICR 56
